Organism: Rattus norvegicus
Source: Gene Ontology annotations
Aspect: biological process
Evidence codes: IEA electronic annotation; ISO sequence orthology; ISS sequence or structural similarity

Genes annotated directly (2):
- Ampd2 (adenosine monophosphate deaminase 2): involved in, ISS; ISO
- Pde2a (phosphodiesterase 2A): involved in, IEA

Further genes annotated to more specific terms (51):
Nppc, Pde7a, Gucy2g, Gucy2e, Cartpt, Rundc3a, Adcy4, Gucy2d, Adcy7, Pde9a, Gucy1b1, Guca2b, Gnat1, Ntsr1, Gucy1a2, Ptger2, Rora, Adcy2, Hrh3, Adcy1, Ptger3, Adcyap1r1, Adcy9, Pde4d, Atp2b2,
Pde4c, Ednrb, Pde10a, Pde4a, Adcy3, Pde4b, Adcy8, Adcy10, Adnp, Pde8b, Nppa, Epha2, Nppb, Pde1a, Gucy1b2, Pde5a, Gucy2f, Ptger4, Adcy6, Gucy1a1, Gucy2c, Adcyap1, Adcy5, Cacnb4, Npr2,
Npr1

GO term: cyclic purine nucleotide metabolic process
The chemical reactions and pathways involving a cyclic nucleotide, a nucleotide in which the phosphate group is in diester linkage to two positions on the sugar residue and the base is a purine.
Identifier: GO:0052652
Synonyms: cyclic purine nucleotide metabolism
Parent terms: is a purine nucleotide metabolic process; is a cyclic nucleotide metabolic process
Child terms with annotated genes: cAMP metabolic process (28); cGMP metabolic process (26)
